Organism: Drosophila melanogaster
Source: Gene Ontology annotations
Aspect: molecular function
Evidence codes: IDA direct assay

Genes annotated directly (1):
- MRG15 (MORF-related gene 15): enables, IDA PMID:20943666

GO term: histone H4K20me3 reader activity
A histone reader that recognizes a histone H4 trimethylated at lysine 20.
Identifier: GO:1990889
Parent terms: is a histone H4 reader activity
